normal protein phosphorylation during vegetative growth
Schizosaccharomyces pombe, PomBase single-locus phenotype annotations

A cellular process phenotype observed in the vegetative growth phase of the life cycle in which the phosphorylation of one or more specific proteins is normal (i.e. indistinguishable from wild type).

Identifier: FYPO:0000776
Parent terms: is a normal protein modification during vegetative growth; is a normal protein phosphorylation
Child terms with annotated genes: normal protein phosphorylation during cellular response to salt stress (22); normal protein phosphorylation during cellular response to hydrogen peroxide (9); normal protein phosphorylation during cellular response to hydroxyurea (24); normal protein phosphorylation during cellular response to osmotic stress (13); normal protein phosphorylation during cellular response to DNA damage (5); normal protein phosphorylation during cellular response to ionizing radiation (9); normal protein phosphorylation during cellular response to glucose starvation (7); normal ribosomal S6 protein phosphorylation during vegetative growth (5); normal protein phosphorylation during mitosis (8); normal protein phosphorylation during cellular response to heat (15); normal protein phosphorylation during cellular response to UV (2); normal protein phosphorylation during cellular response to sorbitol (2); normal protein phosphorylation during cellular response to calcium ion (3); normal protein phosphorylation during cellular response to camptothecin (2); normal phosphorylation of RNA polymerase II C-terminal domain serine 5 residues during vegetative growth (6); normal protein phosphorylation during cellular response to methyl methanesulfonate (10); normal protein phosphorylation during cellular response to arsenite ion (4); normal protein phosphorylation during cellular response to bleomycin (16); normal protein phosphorylation during cellular response to paraquat (1); normal protein phosphorylation during cellular response to 4-nitroquinoline N-oxide (1); normal phosphorylation of RNA polymerase II C-terminal domain serine 2 residues during vegetative growth (2); normal phosphorylation of RNA polymerase II C-terminal domain threonine 4 residues during vegetative growth (2); normal phosphorylation of RNA polymerase II C-terminal domain tyrosine 1 residues during vegetative growth (1); normal phosphorylation of RNA polymerase II C-terminal domain serine 7 residues during vegetative growth (1)

Genes whose perturbation gives this phenotype (61):
- sds23 (protein sds23): sds23delta (deletion, microscopy) PMID:26152587
- ecl1 (extender of chronological lifespan protein Ecl1): ecl1-T7D (amino_acid_mutation, Overexpression, microscopy) PMID:39910760; ecl1-S22D (amino_acid_mutation, Overexpression, microscopy) PMID:39910760
- spp2 (DNA primase large subunit Spp2): spp2-9 (unknown, Not assayed or wild type, Western blot assay) PMID:11027257; spp2delta (deletion, Western blot assay) PMID:11027257
- pib2 (zf-FYVE type zinc finger protein and glutamine sensor Pib2): pib2deltatail (partial_amino_acid_deletion, Not assayed or wild type, Western blot assay) PMID:39010328; pib2deltaFYVE (partial_amino_acid_deletion, Not assayed or wild type, Western blot assay) PMID:39010328; pib2delta (deletion, Western blot assay) PMID:39010328
- gpd1 (glycerol-3-phosphate dehydrogenase Gpd1): gpd1delta (deletion, Western blot assay) PMID:31477575
- cdc13 (G2/M B-type cyclin Cdc13): cdc13-245 (amino_acid_mutation, Not assayed or wild type, Western blot assay) PMID:12023299; cdc13-245 (amino_acid_mutation, Not assayed or wild type, gel electrophoresis) PMID:26131711; cdc13-HPM (amino_acid_mutation, Not assayed or wild type, Flow cytometry data) PMID:32084401
- cdc2 (cyclin-dependent protein kinase Cdk1/Cdc2): cdc2-Y19F (amino_acid_mutation, Not assayed or wild type, gel electrophoresis) PMID:2682257; cdc2-1w (amino_acid_mutation, Not assayed or wild type, gel electrophoresis) PMID:1703321; cdc2-3w (amino_acid_mutation, Not assayed or wild type, gel electrophoresis) PMID:1703321; 3 more
- tco89 (TORC1 subunit Tco89): tco89delta (deletion, Western blot assay) PMID:22976295
- ypt3 (Rab11 family GTPase Ypt3): ypt3-Q69L (amino_acid_mutation, Overexpression, Western blot assay) PMID:21035342
- rad9 (checkpoint clamp complex protein Rad9): rad9-T412A (amino_acid_mutation, Not assayed or wild type, Western blot assay) PMID:21561865
- mcm4 (MCM DNA helicase complex subunit Mcm4): mcm4-2T2A (amino_acid_mutation, Not assayed or wild type, Enzyme assay data) PMID:11973289
- sck1 (serine/threonine protein kinase S6K family Sck1): sck1delta (deletion, Western blot assay) PMID:22976295
- suc22 (ribonucleotide reductase small subunit Suc22): suc22-S239F (amino_acid_mutation, Not assayed or wild type, Western blot assay) PMID:38188419
- gpa2 (heterotrimeric G protein alpha-2 subunit Gpa2): gpa2delta (deletion, Western blot assay) PMID:25590601
- rad3 (ATR checkpoint kinase Rad3): rad3delta (deletion, Western blot assay) PMID:9826747
- dna2 (DNA replication endonuclease-helicase Dna2): dna2delta (deletion, Western blot assay) PMID:22682245
- cdc25 (protein tyrosine phosphatase Cdc25): cdc25-22 (amino_acid_mutation, Not assayed or wild type, Other) PMID:8319772
- asc1 (methionyl and glutamyl-tRNA synthetase cofactor): asc1delta (deletion, Western blot assay) PMID:31285271
- cpc2 (40S ribosomal protein RACK1): cpc2-R36D,K38E (amino_acid_mutation, Not assayed or wild type, Western blot assay) PMID:23671279
- cyr1 (adenylate cyclase): cyr1delta (deletion, Western blot assay) PMID:25590601
- pat1 (serine/threonine protein kinase Ran1/Pat1): pat1-114 (amino_acid_mutation, Not assayed or wild type, gel electrophoresis) PMID:3058333; pat1+ (wild_type, Overexpression, gel electrophoresis) PMID:3058333
- sum3 (translation initiation RNA helicase Sum3): sum3+ (wild_type, Overexpression, Western blot assay) PMID:9832516
- toc1 (Tor complex Tor2-interacting protein 1): toc1delta (deletion, Western blot assay) PMID:22976295
- pcf1 (histone H3-H4 chaperone, CAF assembly factor (CAF-1) complex subunit A Pcf1): pcf1+ (wild_type, Overexpression, Western blot assay) PMID:24478943
- wat1 (TOR complex subunit Wat1): wat1delta (deletion, Western blot assay) PMID:22976295
- tap42 (TAP42-like family protein): nmt41-tap42+ (wild_type, Knockdown, Western blot assay) PMID:29079657
- psk1 (serine/threonine protein kinase S6K family Psk1): psk1-TTAA (amino_acid_mutation, Not assayed or wild type, Enzyme assay data) PMID:22976295
- rho1 (Rho family GTPase Rho1): rho1+ (wild_type, Overexpression, Western blot assay) PMID:19037094
- crb2 (DNA repair protein): crb2delta (deletion, Western blot assay) PMID:10648611
- mip1 (WD repeat-containing protein): mip1-R113A (amino_acid_mutation, Not assayed or wild type, Western blot assay) PMID:34499159; mip1-Y533A (amino_acid_mutation, Not assayed or wild type, Western blot assay) PMID:34499159
- pps1 (CDP-diacylglycerol-serine O-phosphatidyltransferase Pps1): pps1delta (deletion, Western blot assay) PMID:38598031
- bgs1 (primary septum and spore wall linear 1,3-beta-glucan synthase catalytic subunit Bgs1): cps1-191 (unknown, Not assayed or wild type, Other) PMID:11448769
- ppe1 (serine/threonine protein phosphatase PP6 catalytic subunit Ppe1): ppe1+ (wild_type, Overexpression, microscopy) PMID:26152587
- tor2 (TORC1 serine/threonine protein kinase Tor2): tor2-13 (amino_acid_mutation, Not assayed or wild type, Western blot assay) PMID:39010328; tor2-L2048S (amino_acid_mutation, Not assayed or wild type, Western blot assay) PMID:39010328
- rga6 (Rho-type GTPase-activating protein Rga6): rga6delta (deletion, Western blot assay) PMID:20164182
- cdc22 (ribonucleoside reductase large subunit Cdc22): cdc22-M45 (unknown, Not assayed or wild type, Enzyme assay data) PMID:9572736; cdc22-M45 (unknown, Not assayed or wild type, Other) PMID:8319772
- ptc4 (mitochondrial serine/threonine protein phosphatase PP2C catalytic subunit Ptc4): ptc4delta (deletion, Western blot assay) PMID:22139357
- rga2 (putative Rho-type GTPase-activating protein Rga2): rga2delta (deletion, Western blot assay) PMID:20164182; rga2delta (deletion, Western blot assay) PMID:18793338
- sty1 (mitogen-activated protein kinase Sty1): sty1delta (deletion, Western blot assay) PMID:31477575
- cgs2 (dual-specifity cAMP/cGMP phosphodiesterase Cgs2): cgs2delta (deletion, Western blot assay) PMID:25590601; cgs2delta (deletion, Western blot assay) PMID:29079657
- mik1 (M phase inhibitor protein kinase Mik1): mik1delta (deletion, gel electrophoresis) PMID:26131711
- cgs1 (cAMP-dependent protein kinase regulatory subunit Cgs1): cgs1delta (deletion, Western blot assay) PMID:38598031
- gad8 (serine/threonine protein kinase (AGC family) Gad8): gad8-K259D (amino_acid_mutation, Not assayed or wild type, Western blot assay) PMID:24928510
- par1 (serine/threonine protein phosphatase PP2A regulatory subunit B-56 Par1): par1-G367V,K379A,V381A,F383A (amino_acid_mutation, Not assayed or wild type, Western blot assay) PMID:42613054
- cdc17 (ATP-dependent DNA replication ligase Cdc17): cdc17-K42 (amino_acid_mutation, Not assayed or wild type, Western blot assay) PMID:9154834
- git3 (G-protein-coupled receptor Git3): git3delta (deletion, Western blot assay) PMID:25590601
- pck2 (protein kinase C Pck2): pck2delta (deletion, Western blot assay) PMID:24928510
- wee1 (protein kinase Wee1): wee1-50 (amino_acid_mutation, Not assayed or wild type, gel electrophoresis) PMID:3058333; wee1-50 (amino_acid_mutation, Not assayed or wild type, gel electrophoresis) PMID:1703321; wee1delta (deletion, gel electrophoresis) PMID:1703321
- pyp1 (protein tyrosine phosphatase Pyp1): pyp1+ (wild_type, Overexpression, Western blot assay) PMID:9832516
- gsk3 (serine/threonine protein kinase Gsk3): gsk3-K61A (amino_acid_mutation, Not assayed or wild type, Western blot assay) PMID:8524294
- ckk2 (calcium/calmodulin-dependent (CaMKK) protein kinase kinase Ckk2/Ppk34): ckk2delta (deletion, Western blot assay) PMID:25639242
- hri2 (eIF2 alpha kinase Hri2): hri2delta (deletion, Western blot assay) PMID:23671279
- cdr2 (serine/threonine protein kinase Cdr2): cdr2-S758A (amino_acid_mutation, Not assayed or wild type, Enzyme assay data) PMID:24316795
- gcn5 (SAGA complex histone acetyltransferase catalytic subunit Gcn5): gcn5delta (deletion, Western blot assay) PMID:29079657
- mcm6 (MCM DNA helicase complex subunit Mcm6): mcm6-S1 (amino_acid_mutation, Not assayed or wild type, Western blot assay) PMID:21971174
- ppk32 (serine/threonine protein kinase Ppk32): ppk32delta (deletion, Western blot assay) PMID:27191590
- sin1 (MAP kinase-interacting protein Sin1): sin1deltaC (partial_amino_acid_deletion, Not assayed or wild type, Western blot assay) PMID:31477575; sin1-3KQ (amino_acid_mutation, Not assayed or wild type, Western blot assay) PMID:31477575
- pka1 (cAMP-dependent protein kinase catalytic subunit Pka1): pka1delta (deletion, Western blot assay) PMID:25590601
- rho2 (Rho family GTPase Rho2): rho2delta (deletion, Western blot assay) PMID:24928510
- cdc42 (Rho family GTPase Cdc42): cdc42-G12V (amino_acid_mutation, Overexpression, Western blot assay) PMID:20164182
- pmk1 (MAP kinase Pmk1): pmk1delta (deletion, Western blot assay) PMID:24928510

Further genes annotated to more specific terms (74):
rga4, mcm2, hus1, mak2, ptc3, cfr1, ppk9, prr1, rad17, ssb3, tor1, mst2, ssp1, sid1, plo1, cdr1, mcs4, pom1, mrc1, ptc1, ssb1, ctp1, hba1, rad4, atf1,
rga7, pcr1, ptc2, pdp1, rad51, rad57, prz1, pin1, fin1, clp1, spt5, rgf2, set2, rad26, gpd2, sid2, srk1, tel1, lsc1, wis1, sck2, swi1, swd22, pmp1, win1,
tdh1, cdc20, mph1, pku70, glo1, rgf1, lsk1, lem2, rad1, mst1, csx1, nem1, cds1, dam1, wis4, chk1, pyp2, mpr1, sds21, spk1, fcp1, mak1, ste20, rgf3
